microRNA set: ATP10B
Species: Homo sapiens
Database: miEAA, NPInter mature

microRNAs (20):
- hsa-miR-1252-5p
- hsa-miR-1292-5p
- hsa-miR-132-3p
- hsa-miR-145-3p
- hsa-miR-1913
- hsa-miR-194-5p
- hsa-miR-212-3p
- hsa-miR-3074-3p
- hsa-miR-30c-1-3p
- hsa-miR-3147
- hsa-miR-3157-5p
- hsa-miR-324-3p
- hsa-miR-4259
- hsa-miR-4261
- hsa-miR-4324
- hsa-miR-4328
- hsa-miR-454-3p
- hsa-miR-455-3p
- hsa-miR-619-3p
- hsa-miR-875-3p
